# background diabetic retinopathy

Organism: Homo sapiens
Source: Rat Genome Database disease ontology annotations
Evidence codes: IDA direct assay; IEP expression pattern

This is the earliest stage of diabetic retinopathy, which involves damaged blood vessels in the retina beginning to leak extra fluid and small amounts of blood into the eye.

Genes annotated directly (5):
- MAP3K8 (mitogen-activated protein kinase kinase kinase 8): IEP PMID:28724746
- CAT (catalase): IEP PMID:24092995
- A2M (alpha-2-macroglobulin): treatment, IDA PMID:10848441
- PDGFB (platelet derived growth factor subunit B): IEP PMID:19799585
- FLT1 (fms related receptor tyrosine kinase 1): IEP PMID:23853629

Further genes annotated to more specific terms (1):
- PDGFRB (platelet derived growth factor receptor beta)

Identifier: DOID:13208
Synonyms: BDR; non proliferative diabetic retinopathy; nonproliferative diabetic retinopathy; NPDR
Parent terms: is a diabetic retinopathy
Child terms with annotated genes: severe nonproliferative diabetic retinopathy (1)
